Erlotinib hydrochloride
Homo sapiens, DSigDB

Evidence: approved drug, PubChem bioassay activity

Targets (2):
- ERBB2 (erb-b2 receptor tyrosine kinase 2): IC50 1.89 uM
- EGFR (epidermal growth factor receptor): IC50 0.42 uM
